DisGeNET Gene-Disease Associations
Organism: Homo sapiens
Source: Harmonizome
Gene-disease associations sourced from curated repositories, GWAS catalogues, animal models and the scientific literature

FBN1, FBN2, GJB2, PDGFRB (Abnormality Of Connective Tissue; Any abnormality of the soft tissues, including both connective tissue (tendons, ligaments, fascia, fibrous tissues, and fat). (Human Phenotype Ontology, HP_0003549))
HLA-DRB1 (Uveoparotid Fever)
ARX (Polymicrogyria, Asymmetric)
FZD4, NDP (Persistent Primary Vitreous)
KCNT1 (Rhinencephalic Epilepsy)
CD19, CD22, EGFR, TNF (Reactivation Of Hepatitis B Viral Hepatitis)
MUC1, MUC7 (Rhinitis, Vasomotor; disease cluster belonging to disease group immune (Genetic Association Database))
TERT (Primary Hepatic Neuroendocrine Carcinoma)
CPOX, EBP, TBX19, TBX22 (Cleft Palate With Ankyloglossia)
ACKR1, TNFRSF14 (Neonatal Herpes)
CHD7 (Congenital Absence Of Uterus)
CRP, IL6 (Hyperosmolar Hyperglycemic State)
CRP, PDE5A, TIMP1 (Digital Ulcer)
FANCB, HOXD13, IFT172, PTEN, ZIC3 (Vacterl Association With Hydrocephalus)
SGCE, THAP1, TOR1A (Familial Torsion Dystonia)
ADA, IFNG (Pericarditis, Tuberculous)
MME, PAX8 (Extragenital Endometriosis)
CYP17A1, CYP19A1 (Sexual Infantilism)
CDKN2A, MBL2, MDM2, TP53 (Human Papillomavirus)
AGL (Amylo-1,6-Glucosidase Deficiency)
LMNB1, PLP1 (Classic Pelizaeus-Merzbacher Disease)
CYP2D6 (Cyp2C19 Poor Metaboliser Status)
GH1, PRL (Mixed Somatotroph And Lactotroph Adenoma)
HRAS, KRT25, KRT71, KRT74, LIPH, LPAR6 (Wooly Hair)
ARSA (Anterior Spinal Artery Syndrome)
CRYGD (Crystalline Cataract)
CREB3L1, PLXNA2, VEGFA (Vitreomacular Traction)
FANCB (Vacterl Syndrome With Hydrocephalus)
GLI2, HNF1B, KCNJ1, MUC1, UMOD (Medullary Cystic Kidney Disease)
SLURP1 (Inherited Keratosis Palmaris Et Plantaris)
